# WAY-642961

Organism: Homo sapiens
Source: Probes & Drugs

Targets (4):
- GBA1 (glucosylceramidase beta 1): biochemical pActivity 4.44
- LMNA (lamin A/C): biochemical pActivity 4.95
- POLB (DNA polymerase beta): biochemical pActivity 5.3
- MAPT (microtubule associated protein tau): biochemical pActivity 5.05
